Organism: Caenorhabditis elegans
Source: WormEnrichr library Phenotypes WormBase 2018
Set type: genes associated with a phenotype

Genes (50):
- lin-24 (CABIT domain-containing protein;Immunoglobulin E-set;Iron-sulfur cluster assembly accessory protein)
- cps-6 (Endonuclease G, mitochondrial)
- Y34B4A.2 (UV radiation resistance-associated gene protein-like)
- cgh-1 (ATP-dependent RNA helicase cgh-1)
- tra-3 (Calpain-5)
- clp-7 (Calpain catalytic domain-containing protein)
- ced-9 (Apoptosis regulator ced-9)
- vps-39 (CNH domain-containing protein;Vacuolar protein sorting-associated protein 39 homolog)
- asp-6 (Aspartic protease 6)
- dyn-1 (Dynamin)
- rpoa-2 (DNA-directed RNA polymerase I subunit RPA2 homolog)
- ags-3 (Activator of G protein signaling;TPR_REGION domain-containing protein;Tetratricopeptide repeat protein 28)
- brd-1 (BRCA1-associated RING domain protein 1)
- rab-7 (Ras-related protein Rab-7a)
- vps-16 (Vacuolar protein sorting-associated protein 16 homolog)
- M57.2 (Geranylgeranyl transferase type-2 subunit alpha;Protein geranylgeranyltransferase type II)
- ced-3 (Cell death protein 3 subunit p17)
- clp-1 (Calpain clp-1)
- pifk-1A (1-phosphatidylinositol 4-kinase;PhosphoInositide Four Kinase (PI-4 Kinase))
- cdc-42 (Cell division control protein 42 homolog)
- ggtb-1 (putative geranylgeranyl transferase type-2 subunit beta)
- gdi-1 (Rab GDP dissociation inhibitor)
- clp-4 (Calpain clp-4)
- W05H7.2 (pseudo)
- bec-1 (Beclin homolog)
- clp-3 (Calpain catalytic domain-containing protein)
- clp-6 (Calpain catalytic domain-containing protein)
- asp-3 (Aspartic protease 3)
- rab-5 (small monomeric GTPase)
- asp-4 (Aspartic protease 4)
- B0280.17 (K Homology domain-containing protein)
- lin-33 (Ras-associating domain-containing protein)
- Y77E11A.23 (TransThyretin-Related family domain)
- asp-5 (Peptidase A1 domain-containing protein)
- icd-1 (Transcription factor BTF3 homolog)
- vps-11 (Vacuolar protein sorting-associated protein 11 homolog)
- Y47H10A.6 (pseudo)
- brc-1 (Breast cancer type 1 susceptibility protein homolog;RING-type E3 ubiquitin transferase BRCA1)
- srgp-1 (Rho-GAP domain-containing protein)
- wah-1 (Pyr_redox_2 domain-containing protein)
- Y38F2AL.6 (pseudo)
- ced-4 (Cell death protein 4)
- vps-18 (Vacuolar protein sorting-associated protein 18 homolog)
- vps-41 (Vacuolar protein sorting-associated protein 41 homolog)
- Y53F4B.7 (C2H2-type domain-containing protein)
- asp-1 (Aspartic protease 1)
- ape-1 (Apoptotic enhancer 1 protein)
- K03H6.1 (G-protein coupled receptors family 1 profile domain-containing protein)
- car-1 (Protein LSM14 homolog car-1)
- asp-2 (Peptidase A1 domain-containing protein)

Gene set: cell death variant WBPhenotype:0000729
